Organism: Caenorhabditis elegans
Source: Alliance of Genome Resources curated wild-type expression

Genes expressed here (6):
- bli-1 (Cuticle collagen bli-1): (L4 larva Ce, expression assay) PMID:38924277
- dpy-11 (Thioredoxin-related transmembrane protein 1): (Nematoda Life Stage, in situ reporter) PMID:11874914
- eff-1 (Protein kinase domain-containing protein): (Nematoda Life Stage, in situ reporter) PMID:11879640
- grl-26 (Ground-like domain-containing protein): (L4 larva Ce, expression assay) PMID:38924277
- mab-20 (Semaphorin-2A): (Nematoda Life Stage, in situ reporter) PMID:10648234
- plx-1 (Sema domain-containing protein): (Nematoda Life Stage, in situ reporter) PMID:15073148; (Nematoda Life Stage, in situ reporter) PMID:11959816

Structure: R8_hyp
Male sensory ray 8 hypodermal cell, fuses with hypodermal syncytium
Identifier: WBbt:0004790
Parent terms: is a hyp7 precursor cell
